Arterial Diseases, Common Carotid
Homo sapiens, DisGeNET, curated associations

UMLS: C0750987
Class: Disease or Syndrome

Associated genes (11):
- AGT (angiotensinogen): score 0.30; CTD; 1 papers
- APOE (apolipoprotein E): score 0.30; CTD; 1 papers
- FASLG (Fas ligand): score 0.30; CTD; 1 papers
- GSTP1 (glutathione S-transferase pi 1): score 0.30; CTD; 1 papers
- HMOX1 (heme oxygenase 1): score 0.30; CTD; 1 papers
- PLAU (plasminogen activator, urokinase): score 0.30; CTD; 1 papers
- PODXL (podocalyxin like): score 0.30; CTD; 1 papers
- CCL2 (C-C motif chemokine ligand 2): score 0.30; CTD; 1 papers
- TP53 (tumor protein p53): score 0.30; CTD; 1 papers
- CD163 (CD163 molecule): score 0.30; CTD; 1 papers
- MRAS (muscle RAS oncogene homolog): score 0.30; CTD; 1 papers
